neuron activation variant
Caenorhabditis elegans, WormBase phenotype annotations

Activity of the neuron varies from that observed for control animals or neurons. In C. elegans neuron activity is often assayed by observing calcium spikes.

Identifier: WBPhenotype:0001818
Parent terms: is a neuron physiology phenotype

Genes whose perturbation gives this phenotype (12):
- lin-39 (Homeobox protein lin-39): (allele) WBPaper00032221
- 21ur-12283 (ncRNA): (allele) WBPaper00053887
- flp-17 (FMRF-Like Peptide): (allele) WBPaper00053887
- tdc-1 (Tyrosine decarboxylase): (allele) WBPaper00048522
- 21ur-7573 (ncRNA): (allele) WBPaper00053887
- tph-1 (Biopterin-dependent aromatic amino acid hydroxylase family profile domain-containing protein): (allele) WBPaper00032221
- ZK1290.18 (ncRNA): (allele) WBPaper00032221
- 21ur-2713 (ncRNA): (allele) WBPaper00053887
- gcy-33 (Soluble guanylate cyclase gcy-33;guanylate cyclase): (allele) WBPaper00053887
- egl-1 (Programmed cell death activator egl-1): (allele) WBPaper00032221
- rig-3 (Neuronal immunoglobulin domain-containing protein rig-3): (allele) WBPaper00058974
- daf-19 (RFX-like transcription factor daf-19): (allele) WBPaper00035071
